Organism: Drosophila melanogaster
Source: GTRD 18.06 (part 1 of 2)
Method: at least one ChIP-seq meta-cluster of the factor in the promoter, -1000 to +100 bp from the transcription start site

Bound genes (4562):
128up, 14-3-3zeta, 140up, a6, Aatf, aay, ABCB7, Abcd1, abd-A, Abi, Abl, Abp1, Ac76E, Acadvl, Acat1, Acat2, Acbp1, AcCoAS, Acf, Acn, Acox3, acs, Act5C, Actbeta, Ada,
Adar, Adat1, Adck1, Adck5, ADD1, Adf1, AdipoR, Adk2, Adk3, adp, Adsl, Adss, Aef1, Afg3l2, Afti, AGO1, Agpat3, Agpat4, Agps, agt, AIF, AIMP1, AIMP2, ais, Ak6,
akirin, Akt, Alas, alc, Ald1, Aldh-III, Alg1, Alg3, Alg7, Alg9, Alh, alien, ALiX, Alp1, Alp12, alph, alpha-Catr, alpha-Man-Ib, alpha-Man-IIb, alphaCOP, alphaSnap, alphaTub84B, Alr, Als2, alt,
amon, AMPdeam, Amph, AMPKalpha, amrt, Amun, amx, ana1, ana2, ana3, anchor, Ank2, anne, anox, Anp, Ant2, AnxB10, AnxB11, ap, AP-1-2beta, AP-1mu, AP-1sigma, AP-2mu, Apc, aph-1,
aPKC, apolpp, app, APP-BP1, Aprt, Aps, Apt1, Aptx, AQP, Arc42, Arf1, Arf4, Arf6, ArfGAP1, ArfGAP3, Arfip, Arfrp1, Argk1, Arglu1, ArgRS-m, ari-2, Arl1, Arl2, Arl4, Arl5,
Arl6IP1, Arl8, arm, armi, Arms, Arp1, Arp3, Arp5, Arp53D, Arp8, Arpc1, Arpc2, Arpc5, arr, Ars2, Art3, Art7, Art8, aru, arx, Asap, Asator, ash1, ash2, Ask1,
asl, Asph, ASPP, AspRS-m, asRNA:CR42254, asRNA:CR42871, asRNA:CR43243, asRNA:CR43257, asRNA:CR43425, asRNA:CR43463, asRNA:CR43466, asRNA:CR43467, asRNA:CR43469, asRNA:CR43470, asRNA:CR43481, asRNA:CR43629, asRNA:CR43889, asRNA:CR43957, asRNA:CR44019, asRNA:CR44031, asRNA:CR44067, asRNA:CR44169, asRNA:CR44291, asRNA:CR44293, asRNA:CR44367,
asRNA:CR44368, asRNA:CR44512, asRNA:CR44793, asRNA:CR44807, asRNA:CR44843, asRNA:CR44850, asRNA:CR44892, asRNA:CR44962, asRNA:CR44972, asRNA:CR44982, asRNA:CR44989, asRNA:CR45008, asRNA:CR45009, asRNA:CR45132, asRNA:CR45143, asRNA:CR45270, asRNA:CR45281, asRNA:CR45479, asRNA:CR45481, asRNA:CR45612, asRNA:CR45682, asRNA:CR45827, asRNA:CR45874, asRNA:CR45891, asRNA:CR45895,
asRNA:CR45908, asRNA:CR45912, asRNA:CR45928, asRNA:CR45999, asRNA:CR46070, asRNA:CR46093, asRNA:CR46107, asRNA:CR46145, ast, AstA-R1, asun, Atac2, Atac3, Atat, Ate1, Atet, Atg1, Atg14, Atg17, Atg18a, Atg18b, Atg2, Atg4b, Atg5, Atg7,
Atg8a, Atg9, atl, atms, atos, Atox1, ATP6AP2, ATP7, ATP8A, Atpalpha, ATPsynB, ATPsynC, ATPsynCF6, ATPsynD, ATPsynE, ATPsynF, ATPsyngamma, ATPsynO, Atx2, Atxn7, aurA, aux, ave, Aven, awd,
Axn, Axs, Axud1, B4, B52, bab2, Bacc, ball, bam, Bap111, Bap55, barc, baz, bbc, bbg, BBIP1, BBS1, bbx, bc10, BCAS2, bchs, BCL7-like, Bdbt, bdg, Bdp1,
BEAF-32, beag, bel, Best1, Bet3, beta-PheRS, beta-Spec, beta4GalNAcTA, betaCOP, betaggt-I, betaGlu, betaTub56D, betaTub97EF, bgcn, BHD, bi, bic, BicD, Bicra, bigmax, Bin1, Bka, Blm, Blos4, blp,
blw, Bmcp, BNIP3, bocks, boi, bol, bon, bonsai, Boot, BORCS6, BORCS7, borr, bou, bowl, Br140, brat, Brca2, Brd7-9, Brd8, Bre1, Brf, brm, brn, Bro, Brr2,
bru2, bru3, brun, brv3, brwl, bs, bsd, Bsg, BTBD9, BtbVII, btd, BthD, Btk, btn, Btnd, btz, Bub3, Buffy, bug, BuGZ, Bulli, bun, bur, bves, bwa,
Bx, Bx42, bys, c(2)M, c12.1, c12.2, C1GalTA, C3G, ca, CaBP1, cac, cact, cactin, cad, Cad86C, Cad87A, Cad89D, CadN, Cadps, Caf1-55, cag, CAH3, cal1, CalpA, CalpB,
Calr, Cals, caly, Camp, cana, CanB2, Cand1, Cap-D2, Cap-H2, Caper, Capr, capu, car, CASK, casp, Cat, caup, caz, cbc, Cbl, CBP, CCDC53, Cchl, Ccm3, CCT1,
CCT2, CCT4, CCT7, Ccz1, CD98hc, CDase, Cdc42, Cdc45, Cdc5, CdGAPr, cdi, Cdk12, Cdk2, Cdk7, Cdk9, cdm, Cds, Ced-12, ced-6, CenG1A, Cenp-C, Cep135, Cerk, cert, Cf2,
cg, CG10011, CG10026, CG10038, CG10053, CG10055, CG10068, CG10137, CG10147, CG10151, CG10171, CG10177, CG10214, CG10265, CG10283, CG10286, CG10333, CG10336, CG10338, CG10343, CG10347, CG10353, CG10366, CG10375, CG10376,
CG10383, CG10405, CG10413, CG10417, CG10418, CG10433, CG10444, CG10462, CG10466, CG10467, CG10470, CG10479, CG10492, CG10516, CG10527, CG10561, CG10565, CG10576, CG10581, CG10584, CG10600, CG10602, CG10616, CG10628, CG10631,
CG10638, CG10646, CG10660, CG10681, CG10694, CG10702, CG10713, CG10738, CG1074, CG10747, CG10802, CG10804, CG10809, CG10853, CG10859, CG10874, CG10898, CG10914, CG10931, CG10947, CG10948, CG10949, CG10973, CG10984, CG11007,
CG1103, CG1105, CG11050, CG11089, CG11109, CG11110, CG11122, CG11123, CG11145, CG11151, CG11170, CG11180, CG11247, CG11248, CG11263, CG11267, CG11307, CG11309, CG11342, CG11357, CG11360, CG11362, CG11367, CG11398, CG11403,
CG11409, CG11413, CG1142, CG11436, CG11444, CG11456, CG11563, CG11583, CG11590, CG11593, CG11596, CG11597, CG11617, CG11638, CG11658, CG11674, CG11695, CG11699, CG1172, CG11723, CG11779, CG11788, CG11808, CG11815, CG11839,
CG11857, CG11858, CG11882, CG11885, CG11906, CG11964, CG11975, CG11980, CG11983, CG12010, CG12016, CG12024, CG12025, CG12054, CG12065, CG12075, CG1208, CG12081, CG12084, CG12091, CG12093, CG12099, CG12107, CG12112, CG12118,
CG12121, CG12123, CG12128, CG12194, CG12206, CG12213, CG12219, CG12236, CG12316, CG12321, CG12325, CG1233, CG12343, CG12375, CG1239, CG12391, CG12402, CG12499, CG12643, CG12698, CG1275, CG12795, CG12848, CG12851, CG12863,
CG12877, CG12895, CG12909, CG12929, CG12935, CG12942, CG12945, CG12974, CG12986, CG13014, CG13016, CG13018, CG13032, CG13038, CG13058, CG13073, CG13082, CG13085, CG1309, CG13096, CG13097, CG13101, CG13123, CG1316, CG1317,
CG13185, CG13192, CG13204, CG13220, CG13339, CG13344, CG13373, CG13380, CG13384, CG13390, CG13392, CG13427, CG13430, CG13484, CG13501, CG13531, CG1354, CG13551, CG13560, CG13566, CG13585, CG13599, CG1360, CG13603, CG13605,
CG13623, CG13625, CG13630, CG13631, CG13667, CG13671, CG13689, CG13690, CG13692, CG13698, CG1371, CG13737, CG13751, CG13766, CG13784, CG13807, CG13876, CG13887, CG13893, CG13896, CG13901, CG13907, CG13917, CG13919, CG13921,
CG13926, CG13931, CG13933, CG13949, CG13955, CG13970, CG13994, CG14005, CG14036, CG14043, CG14074, CG14100, CG14130, CG14135, CG1416, CG14174, CG14186, CG14220, CG14223, CG14230, CG14232, CG14244, CG14252, CG14286, CG14292,
CG14312, CG14352, CG1440, CG14408, CG14411, CG14414, CG14434, CG14435, CG14440, CG14441, CG14450, CG14464, CG14545, CG14630, CG14645, CG14650, CG14657, CG14667, CG14696, CG14710, CG14711, CG14712, CG14715, CG14721, CG14722,
CG14757, CG14762, CG14777, CG14778, CG14795, CG14810, CG14829, CG14830, CG1486, CG14860, CG14882, CG14903, CG1492, CG14965, CG14966, CG14968, CG14969, CG14971, CG14995, CG15011, CG15012, CG15019, CG15073, CG15083, CG15098,
CG15111, CG15118, CG15120, CG15141, CG15160, CG15211, CG15213, CG1529, CG1532, CG15347, CG15356, CG15362, CG15375, CG15386, CG15387, CG15390, CG1542, CG15432, CG15435, CG15443, CG15465, CG15514, CG15528, CG15533, CG15536,
CG15561, CG15601, CG1571, CG15715, CG15717, CG15743, CG15747, CG1575, CG15771, CG1578, CG15784, CG15814, CG15877, CG15908, CG15912, CG15914, CG15930, CG1598, CG1602, CG1607, CG1620, CG1632, CG1635, CG1637, CG1640,
CG1648, CG1662, CG16711, CG16721, CG16753, CG1677, CG16779, CG16787, CG16812, CG16863, CG16865, CG16868, CG16888, CG16896, CG16903, CG16935, CG16952, CG16953, CG16956, CG16972, CG16974, CG16989, CG17002, CG17068, CG17075,
CG17078, CG17104, CG17141, CG17186, CG17202, CG17219, CG17221, CG17249, CG17260, CG17271, CG17272, CG17294, CG17321, CG17327, CG1737, CG1738, CG17385, CG17486, CG17490, CG1750, CG17528, CG17568, CG17574, CG17593, CG17597,
CG17598, CG17600, CG17636, CG17646, CG17648, CG17652, CG17660, CG17681, CG17683, CG17712, CG17721, CG17746, CG17754, CG17778, CG17807, CG17816, CG17834, CG17841, CG1785, CG17855, CG17896, CG1792, CG17977, CG17982, CG18011,
CG18048, CG1806, CG1812, CG18128, CG18178, CG18259, CG1827, CG18278, CG18418, CG18428, CG1847, CG18476, CG18507, CG18508, CG18528, CG18549, CG18622, CG18659, CG18661, CG18766, CG18809, CG18870, CG1888, CG1902, CG1907,
CG1910, CG1927, CG1943, CG1965, CG1998, CG2003, CG2004, CG2006, CG2017, CG2059, CG2063, CG2116, CG2124, CG2162, CG2186, CG2202, CG2211, CG2218, CG2224, CG2246, CG2258, CG2260, CG2310, CG2321, CG2519,
CG2540, CG2608, CG2614, CG2698, CG2701, CG2765, CG2772, CG2790, CG2794, CG2811, CG2816, CG2818, CG2852, CG2865, CG2875, CG2887, CG2889, CG2924, CG2930, CG2931, CG2972, CG2991, CG2993, CG30015, CG30016,
CG30020, CG30059, CG3008, CG30089, CG3009, CG30091, CG30094, CG30096, CG30105, CG30122, CG30156, CG30159, CG3021, CG30291, CG3032, CG30338, CG30373, CG3038, CG30394, CG3040, CG30414, CG30423, CG30427, CG30428, CG3045,
CG30467, CG30496, CG3085, CG31021, CG31038, CG31041, CG31064, CG31075, CG31100, CG31122, CG31125, CG31126, CG31140, CG31141, CG31145, CG31174, CG31176, CG31211, CG31223, CG31224, CG31279, CG31344, CG31368, CG31381, CG31431,
CG31441, CG31457, CG31460, CG31493, CG31510, CG31516, CG31522, CG31550, CG31626, CG3163, CG31633, CG31635, CG31636, CG31637, CG31638, CG31650, CG31688, CG31729, CG31743, CG31789, CG31807, CG31808, CG31855, CG31871, CG31875,
CG31886, CG31898, CG31922, CG31955, CG31957, CG3198, CG31998, CG32022, CG32066, CG32075, CG32091, CG32100, CG32104, CG32109, CG32115, CG32147, CG32176, CG32202, CG32221, CG3224, CG32243, CG3225, CG32263, CG32264, CG32267,
CG32278, CG32281, CG32344, CG32369, CG32409, CG32425, CG32428, CG32436, CG32452, CG32473, CG32483, CG32485, CG32486, CG32512, CG3253, CG32536, CG32537, CG32573, CG32576, CG32590, CG32599, CG32625, CG32638, CG32647, CG32679,
CG32687, CG32700, CG32767, CG3277, CG32772, CG32795, CG32808, CG3281, CG32813, CG32814, CG32832, CG3294, CG33017, CG3308, CG33095, CG33096, CG33107, CG33111, CG33116, CG33120, CG33155, CG33169, CG33170, CG33203, CG33217,
CG33228, CG33229, CG33230, CG33298, CG33303, CG33331, CG33332, CG3337, CG33453, CG33465, CG3349, CG33493, CG3358, CG33635, CG33695, CG33792, CG33932, CG33947, CG33981, CG33995, CG34001, CG34015, CG34033, CG34038, CG34039,
CG34054, CG34056, CG3407, CG3408, CG34126, CG34132, CG34136, CG34150, CG34163, CG34174, CG34183, CG34195, CG34199, CG3420, CG34200, CG34203, CG34213, CG34221, CG34228, CG34231, CG34242, CG34253, CG34290, CG34313, CG34315,
CG3434, CG34345, CG34355, CG3436, CG3437, CG34396, CG34417, CG34447, CG3448, CG3500, CG3505, CG3520, CG3527, CG3529, CG3548, CG3552, CG3556, CG3558, CG3566, CG3594, CG3603, CG3609, CG3626, CG3630, CG3631,
CG3632, CG3638, CG3651, CG3655, CG3662, CG3698, CG3702, CG3704, CG3726, CG3744, CG3760, CG3764, CG3776, CG3777, CG3788, CG3792, CG3803, CG3808, CG3817, CG3847, CG3860, CG3862, CG3894, CG3909, CG3918,
CG3955, CG3961, CG40045, CG4022, CG40228, CG4036, CG4041, CG4042, CG4049, CG4069, CG4080, CG4098, CG4101, CG4119, CG4174, CG4199, CG4210, CG42238, CG42239, CG42240, CG42245, CG42260, CG42268, CG42271, CG42304,
CG42306, CG42324, CG42336, CG42340, CG42353, CG42360, CG42361, CG42371, CG42374, CG42379, CG42380, CG42381, CG42394, CG42450, CG42488, CG42507, CG42512, CG42516, CG42518, CG42535, CG42542, CG42568, CG42588, CG42613, CG42637,
CG42671, CG42673, CG42676, CG42694, CG42699, CG42700, CG42724, CG42747, CG42784, CG42788, CG42806, CG42808, CG42813, CG4282, CG42837, CG4291, CG4294, CG4297, CG43059, CG43062, CG43163, CG43168, CG43191, CG43293, CG4338,
CG4360, CG4364, CG43658, CG43736, CG43739, CG43783, CG43850, CG43867, CG4390, CG4393, CG43954, CG44000, CG44001, CG44088, CG44194, CG44242, CG44249, CG44286, CG4440, CG44774, CG44838, CG4496, CG4497, CG4502, CG45064,
CG45065, CG45069, CG45085, CG45086, CG45101, CG4511, CG4537, CG4558, CG4572, CG4586, CG4593, CG4598, CG4612, CG4615, CG4619, CG4622, CG4627, CG46280, CG46281, CG46311, CG4658, CG4678, CG4679, CG4686, CG4707,
CG4730, CG4743, CG4751, CG4789, CG4806, CG4820, CG4822, CG4853, CG4882, CG4914, CG4927, CG4949, CG4951, CG4970, CG4975, CG4984, CG5004, CG5026, CG5039, CG5056, CG5065, CG5068, CG5087, CG5098, CG5104,
CG5112, CG5114, CG5116, CG5131, CG5180, CG5181, CG5196, CG5235, CG5254, CG5262, CG5273, CG5274, CG5276, CG5292, CG5339, CG5359, CG5412, CG5447, CG5478, CG5504, CG5510, CG5515, CG5541, CG5554, CG5555,
CG5569, CG5592, CG5611, CG5674, CG5693, CG5715, CG5721, CG5742, CG5757, CG5758, CG5776, CG5787, CG5793, CG5800, CG5805, CG5815, CG5823, CG5846, CG5850, CG5854, CG5885, CG5886, CG5888, CG5902, CG5910,
CG5934, CG5946, CG5953, CG5961, CG6005, CG6013, CG6040, CG6051, CG6073, CG6153, CG6154, CG6178, CG6179, CG6204, CG6231, CG6276, CG6287, CG6294, CG6299, CG6324, CG6325, CG6333, CG6340, CG6345, CG6409,
CG6418, CG6420, CG6424, CG6425, CG6428, CG6465, CG6470, CG6479, CG6511, CG6550, CG6565, CG6567, CG6583, CG6607, CG6621, CG6654, CG6664, CG6685, CG6686, CG6689, CG6693, CG6695, CG6700, CG6707, CG6729,
CG6761, CG6766, CG6769, CG6791, CG6805, CG6833, CG6843, CG6845, CG6878, CG6923, CG6927, CG6928, CG6937, CG6961, CG6962, CG6966, CG6983, CG7006, CG7029, CG7044, CG7065, CG7071, CG7083, CG7099, CG7110,
CG7115, CG7130, CG7137, CG7148, CG7183, CG7208, CG7220, CG7227, CG7239, CG7272, CG7275, CG7330, CG7332, CG7369, CG7379, CG7386, CG7430, CG7483, CG7506, CG7518, CG7523, CG7544, CG7546, CG7600, CG7611,
CG7632, CG7639, CG7650, CG7655, CG7656, CG7685, CG7692, CG7694, CG7728, CG7744, CG7747, CG7785, CG7789, CG7806, CG7810, CG7841, CG7849, CG7879, CG7920, CG7943, CG7945, CG7950, CG7966, CG7970, CG7974,
CG7985, CG7987, CG7988, CG7990, CG7997, CG8003, CG8004, CG8010, CG8026, CG8031, CG8032, CG8034, CG8036, CG8064, CG8079, CG8089, CG8093, CG8132, CG8135, CG8142, CG8149, CG8155, CG8173, CG8176, CG8187,
CG8195, CG8230, CG8243, CG8249, CG8281, CG8289, CG8298, CG8306, CG8312, CG8319, CG8320, CG8321, CG8323, CG8326, CG8360, CG8372, CG8379, CG8388, CG8389, CG8401, CG8414, CG8420, CG8435, CG8460, CG8461,
CG8475, CG8507, CG8516, CG8520, CG8547, CG8569, CG8611, CG8613, CG8635, CG8668, CG8671, CG8675, CG8677, CG8765, CG8778, CG8788, CG8818, CG8833, CG8834, CG8839, CG8841, CG8858, CG8860, CG8892, CG8908,
CG8927, CG8939, CG8950, CG8993, CG9003, CG9004, CG9030, CG9062, CG9067, CG9084, CG9107, CG9132, CG9147, CG9150, CG9166, CG9171, CG9175, CG9205, CG9231, CG9257, CG9281, CG9300, CG9330, CG9344, CG9346,
CG9356, CG9399, CG9410, CG9427, CG9515, CG9522, CG9536, CG9586, CG9588, CG9609, CG9626, CG9630, CG9643, CG9662, CG9663, CG9667, CG9674, CG9737, CG9743, CG9752, CG9775, CG9776, CG9784, CG9799, CG9801,
CG9815, CG9839, CG9853, CG9875, CG9886, CG9890, CG9902, CG9921, CG9922, CG9961, chas, chb, Chc, Chchd2, Chchd3, Chd64, CheA56a, CheB42c, CheB93b, CHES-1-like, chico, chif, ChLD3, chm, Chmp1,
CHMP2B, chn, chrb, Chro, Cht11, Cht7, ci, Ciao1, CIAPIN1, cib, cic, cid, cindr, Cip4, Cisd2, Ciz1, Cka, CkIalpha, CkIIbeta, ckn, Cks30A, Cks85A, Clamp, Claspin, ClC-b,
ClC-c, Clic, CLIP-190, Cln7, ClpP, ClpX, CLS, cm, cmb, cmet, Cmpk, Cmtr1, cn, Cnb, cnc, Cnep1r2, cni, cnir, cnn, cno, Cnx99A, Coa7, Cog6, cold, colt,
Coq2, Coq4, Coq7, Coq9, Corin, coro, corolla, cort, corto, cos, Cox10, Cox11, COX4, COX5A, COX5B, COX6B, COX7A, COX7AL2, COX7B, COX7C, Cp190, cpa, Cpes, cpo, Cpr,
Cpr50Ca, Cpr62Ba, Cpsf6, Cpsf73, cpx, CR33222, CR42875, CR43142, CR43158, CR43671, crb, CrebA, CrebB, Creld, crim, Crk, crok, crol, CROT, crp, crq, Crtc, cry, Csk, Csl4,
CSN3, CSN6, CSN7, CSN8, CstF50, CstF64, csw, ct, CtBP, CtIP, Ctl2, ctp, Ctr1A, Ctr9, ctrip, CtsB, CtsF, CtsL1, CtsL4, cu, Cubn2, cuff, Cul2, Cul3, Cul4,
Cul5, Cwc25, cyc, CycA, CycB, CycB3, CycC, CycG, CycT, CycY, Cyfip, Cyp1, cyp33, Cyp40, Cyp6a16, Cyp6a2, Cyp6a22, Cyp6u1, cype, Cypl, cyr, CysRS, CysRS-m, cyst, Cyt-b5,
Cyt-c-p, D19A, D19B, da, DAAM, Dab, dac, dachs, Dad1, daed, dap, Dap160, Dark, Daxx, dbe, Dbp73D, Dbp80, dbr, Dci, dco, DCP1, DCP2, Dcps, Dcr-2, DCTN1-p150,
DCTN3-p24, DCTN4-p62, DCTN5-p25, DCX-EMAP, Dd, Deaf1, Dek, del, deltaCOP, Den1, Det, Df31, Dg, Dgkepsilon, dgo, dgrn, dgt1, dgt3, Dh31-R, Dh44, Dh44-R2, Dhc64C, dhd, Dhdds, Dhod,
Dhpr, Dhx15, dia, Diap1, Diap2, Dic1, didum, Diedel, Dip-C, DIP2, Dis3, Dis3l2, disco-r, dj-1beta, Dlc90F, Dlg5, Dlic, Dlip1, Dlip3, DMAP1, dmpd, dmrt93B, dmt, Dmtn, DnaJ-1,
DnaJ-60, DnaJ-H, DNAlig1, DNaseII, dnc, dnr1, Doa, dock, dod, Dok, Dolk, dom, dos, Dp, Dp1, dpa, Dpck, DPCoAC, Dph1, Dph2, Dph4, Dpit47, Dpm1, Dpm2, Dpm3,
Dpp10, dpr19, dpr2, Dr, Drat, dre4, Dredd, Drep2, Drep4, Drgx, drk, Droj2, Dronc, drongo, drosha, Drp1, drpr, Drsl1, Drsl6, ds, dsd, dsh, Dsor1, Dsp1, dsx,
dsx-c73A, dtn, DUBAI, dup, Dup99B, Dus2, Dus3, dUTPase, dve, dx, Dyb, Dyrk3, E(bx), E(Pc), e(r), E(spl)m7-HLH, E(spl)m8-HLH, E(spl)malpha-BFM, E(spl)mbeta-HLH, E(spl)mdelta-HLH, E(var)3-9, e(y)2, e(y)3, E(z), E23,
E2f1, E2f2, E5, Eaf, Eaf6, eag, ear, eas, ebd2, ebo, Echs1, eco, EcR, ed, Edc3, Edem1, Edem2, EDTP, eEF1alpha1, eEF1alpha2, eEF1delta, eEF1gamma, eEF2, Efa6, eff,
Efr, Egfrap, egg, egh, egl, Egm, eIF1, eIF1A, eIF2A, eIF2alpha, eIF2Bbeta, eIF2Bdelta, eIF2Bepsilon, eIF2beta, eIF3a, eIF3b, eIF3d1, eIF3e, eIF3f1, eIF3g1, eIF3h, eIF3j, eIF3k, eIF3l, eIF3m,
eIF4A, eIF4E1, eIF4EHP, eIF4G1, eIF4G2, eIF4H1, eIF5B, eIF6, Eip63E, Eip74EF, Eip75B, Eip93F, elav, elB, elm, EloA, EloB, Elp1, Elp2, Elp5, Elp6, Elys, emb, emc, EMC2B,
EMC6, EMC8-9, EMRE, en, ena, EndoA, EndoB, EndoGI, Eno, ens, Ent2, Eogt, Epg5, Eph, Epp, Eps-15, epsilonCOP, Ercc1, Ero1L, ERp44, ERp60, ERR, Es2, esc, escl,
Etfb, ETHR, Etl1, Ets96B, Ets97D, Evi5, ewg, Exn, exu, ey, eyg, fab1, Faf2, Fak, fal, FAM21, Fam92, Fancd2, Fancm, Fas3, Fatp1, Fatp2, fax, FBgn0001974, FBgn0003328,
FBgn0014002, FBgn0015393, FBgn0019643, FBgn0022772, FBgn0026370, FBgn0027341, FBgn0027885, FBgn0028336, FBgn0028974, FBgn0028993, FBgn0031821, FBgn0031842, FBgn0032361, FBgn0032906, FBgn0033465, FBgn0035707, FBgn0035987, FBgn0036125, FBgn0036998, FBgn0036999, FBgn0037010, FBgn0037636, FBgn0038421, FBgn0039450, FBgn0040237,
FBgn0051713, FBgn0052226, FBgn0086022, FBgn0086031, FBgn0259234, FBgn0259700, FBgn0259704, FBgn0259705, FBgn0259979, FBgn0260441, FBgn0261014, FBgn0261353, FBgn0261381, FBgn0263039, FBgn0263740, FBgn0263755, FBgn0264751, FBgn0264816, FBgn0265180, FBgn0265182, FBgn0265191, FBgn0265193, FBgn0265434, FBgn0266421, FBgn0267912,
Fbl6, Fbw5, Fbxl4, FBXO11, Fbxo42, fdl, Fdx2, FeCH, Fem-1, feo, Fer1HCH, Fer2LCH, Fgop2, fh, Fhos, Fib, Fibp, fipi, Fis1, Fit1, Fkbp12, Fkbp14, Fkbp39, Fkbp59, fl(2)d,
Flad1, FLASH, fliI, Flo2, flw, Fmo-1, Fmr1, fng, fok, for, FoxK, fray, frc, frj, Frl, fry, Fs, fs(1)h, fs(1)N, fs(1)Yb, Fsn, ftz-f1, FucT6, FucTB, Fur1,
fus, fw, fwd, fws, fy, fzr, fzy, g, G9a, GABPI, Gale, Galk, galla-1, galla-2, Galphai, Galphao, Galphaq, gammaCOP, gammaTub23C, gammaTub37C, Gapdh2, Gar1, Gart, garz, GatA

Factor: Lpt (Lost PHDs of trr)
